Organism: Homo sapiens
Source: Harmonizome dataset Pathway Commons Protein-Protein Interactions
Set type: interacting protein
Association: protein-protein associations from low-throughput or high-throughput protein-protein interaction data
Measurement: association by data aggregation

Genes (40):
- CREB1 (cAMP responsive element binding protein 1)
- CREBBP (CREB binding lysine acetyltransferase)
- ELAVL1 (ELAV like RNA binding protein 1)
- FOXC1 (forkhead box C1)
- HDAC1 (histone deacetylase 1)
- HDAC3 (histone deacetylase 3)
- HMGA1 (high mobility group AT-hook 1)
- HOXA1 (homeobox A1)
- HOXA10 (homeobox A10)
- HOXA5 (homeobox A5)
- HOXA9 (homeobox A9)
- HOXB1 (homeobox B1)
- HOXB7 (homeobox B7)
- HOXB8 (homeobox B8)
- HOXC8 (homeobox C8)
- HOXD10 (homeobox D10)
- HOXD4 (homeobox D4)
- HOXD9 (homeobox D9)
- KAT2A (lysine acetyltransferase 2A)
- MDM2 (MDM2 proto-oncogene)
- MEIS1 (Meis homeobox 1)
- MEIS2 (Meis homeobox 2)
- MYH10 (myosin heavy chain 10)
- MYOD1 (myogenic differentiation 1)
- MYOG (myogenin)
- NEDD4L (NEDD4 like E3 ubiquitin protein ligase)
- NR3C1 (nuclear receptor subfamily 3 group C member 1)
- PAX6 (paired box 6)
- PBX2 (PBX homeobox 2)
- PDX1 (pancreatic and duodenal homeobox 1)
- PKNOX1 (PBX/knotted 1 homeobox 1)
- PKNOX2 (PBX/knotted 1 homeobox 2)
- POU2F1 (POU class 2 homeobox 1)
- SIN3B (SIN3 transcription regulator family member B)
- SMARCA4 (SWI/SNF related BAF chromatin remodeling complex subunit ATPase 4)
- SMARCD3 (SWI/SNF related BAF chromatin remodeling complex subunit D3)
- TCF3 (transcription factor 3)
- TLX1 (T cell leukemia homeobox 1)
- UBC (ubiquitin C)
- UCHL3 (ubiquitin C-terminal hydrolase L3)

Gene list: PBX1
pre-B-cell leukemia homeobox 1. This gene encodes a nuclear protein that belongs to the PBX homeobox family of transcriptional factors. Studies in mice suggest that this gene may be involved in the regulation of osteogenesis, and required for skeletal patterning and programming. A chromosomal translocation, t(1;19) involving this gene and TCF3/E2A gene, is associated with pre-B-cell acute lymphoblastic leukemia. The resulting fusion protein, in which the DNA binding domain of E2A is replaced by the DNA binding domain of this protein, transforms cells by constitutively activating transcription of genes regulated by the PBX protein family. Alternatively spliced transcript variants encoding different isoforms have been found for this gene. [provided by RefSeq, Mar 2011] (NCBI Entrez Gene Database, 5087)
Link: http://www.ncbi.nlm.nih.gov/gene/5087
